lens development in camera-type eye (GO:0002088)
Homo sapiens, miEAA, GO Annotations indirect mature

microRNAs (266):
hsa-miR-4725-3p, hsa-miR-6165, hsa-miR-4279, hsa-miR-8485, hsa-miR-192-5p, hsa-miR-6818-5p, hsa-miR-765, hsa-miR-4698, hsa-miR-4693-3p, hsa-miR-2355-5p, hsa-miR-218-5p, hsa-miR-8052, hsa-miR-199a-5p, hsa-miR-302c-5p, hsa-miR-4438, hsa-miR-527, hsa-miR-548u, hsa-miR-5584-3p, hsa-miR-338-5p, hsa-miR-154-3p, hsa-miR-3163, hsa-miR-520g-3p, hsa-miR-16-5p, hsa-miR-6867-5p, hsa-miR-4510,
hsa-miR-548n, hsa-miR-4433b-3p, hsa-miR-7-1-3p, hsa-miR-4503, hsa-miR-548au-5p, hsa-miR-567, hsa-miR-4745-5p, hsa-miR-4452, hsa-miR-4722-3p, hsa-miR-3180, hsa-miR-96-5p, hsa-miR-548as-5p, hsa-miR-152-3p, hsa-miR-3925-3p, hsa-miR-183-3p, hsa-miR-5688, hsa-miR-5011-3p, hsa-miR-1-3p, hsa-miR-297, hsa-miR-548t-5p, hsa-miR-205-5p, hsa-miR-382-5p, hsa-miR-122-3p, hsa-miR-3671, hsa-miR-4747-5p,
hsa-miR-7850-5p, hsa-miR-548ap-5p, hsa-miR-7-2-3p, hsa-miR-4307, hsa-miR-4470, hsa-miR-3199, hsa-miR-4762-3p, hsa-miR-153-5p, hsa-miR-93-5p, hsa-miR-5011-5p, hsa-miR-26b-5p, hsa-miR-6852-3p, hsa-miR-4668-5p, hsa-miR-548d-5p, hsa-miR-6130, hsa-miR-5196-5p, hsa-miR-4635, hsa-miR-495-3p, hsa-miR-30c-5p, hsa-miR-494-3p, hsa-miR-6507-3p, hsa-miR-148b-3p, hsa-miR-6825-5p, hsa-miR-198, hsa-miR-2276-5p,
hsa-miR-5197-5p, hsa-miR-5695, hsa-miR-888-5p, hsa-miR-1321, hsa-miR-4533, hsa-miR-4284, hsa-miR-4743-3p, hsa-miR-5004-3p, hsa-miR-548i, hsa-miR-489-3p, hsa-miR-675-3p, hsa-miR-3619-3p, hsa-let-7c-3p, hsa-miR-6510-5p, hsa-miR-6778-3p, hsa-miR-6816-5p, hsa-miR-625-5p, hsa-miR-651-3p, hsa-miR-6789-3p, hsa-miR-574-5p, hsa-miR-6792-5p, hsa-miR-8063, hsa-miR-365a-5p, hsa-miR-580-3p, hsa-miR-4787-3p,
hsa-miR-7106-5p, hsa-miR-578, hsa-miR-8076, hsa-miR-4666b, hsa-miR-6780b-5p, hsa-miR-3924, hsa-miR-6076, hsa-miR-4432, hsa-miR-7161-5p, hsa-miR-5692a, hsa-miR-133b, hsa-miR-548aj-5p, hsa-miR-4433a-3p, hsa-miR-552-5p, hsa-miR-580-5p, hsa-miR-92a-3p, hsa-miR-26a-5p, hsa-miR-6895-3p, hsa-miR-4481, hsa-miR-4760-3p, hsa-miR-374a-5p, hsa-miR-125b-5p, hsa-miR-4775, hsa-miR-181a-5p, hsa-miR-548f-5p,
hsa-miR-518a-5p, hsa-miR-4739, hsa-miR-548ar-5p, hsa-miR-4258, hsa-miR-3159, hsa-miR-1257, hsa-miR-548l, hsa-miR-5010-5p, hsa-miR-575, hsa-miR-4756-5p, hsa-miR-665, hsa-miR-6873-5p, hsa-miR-1277-5p, hsa-miR-548h-5p, hsa-miR-147a, hsa-miR-8070, hsa-miR-5589-3p, hsa-miR-3973, hsa-miR-526b-5p, hsa-miR-515-5p, hsa-miR-4525, hsa-miR-3909, hsa-miR-3064-3p, hsa-miR-21-5p, hsa-miR-2681-5p,
hsa-miR-190a-3p, hsa-miR-6797-3p, hsa-miR-4446-5p, hsa-miR-3679-3p, hsa-miR-4652-3p, hsa-miR-4447, hsa-miR-215-5p, hsa-miR-548b-5p, hsa-miR-5692b, hsa-miR-6892-3p, hsa-miR-877-5p, hsa-miR-520h, hsa-miR-548c-5p, hsa-miR-487b-3p, hsa-miR-4501, hsa-miR-135a-5p, hsa-miR-519d-5p, hsa-miR-559, hsa-miR-4271, hsa-miR-548w, hsa-miR-548am-5p, hsa-miR-548ad-5p, hsa-miR-4779, hsa-miR-6133, hsa-miR-548aw,
hsa-miR-335-5p, hsa-miR-5187-3p, hsa-miR-520f-5p, hsa-miR-590-3p, hsa-miR-4427, hsa-miR-548ay-5p, hsa-miR-6783-5p, hsa-miR-624-3p, hsa-miR-4676-5p, hsa-miR-4690-5p, hsa-miR-548ae-5p, hsa-miR-135b-5p, hsa-miR-6870-5p, hsa-miR-889-5p, hsa-miR-339-5p, hsa-miR-369-3p, hsa-miR-548a-5p, hsa-miR-603, hsa-miR-4707-3p, hsa-miR-6083, hsa-miR-6747-3p, hsa-miR-607, hsa-miR-548j-5p, hsa-miR-4776-5p, hsa-miR-6127,
hsa-miR-8084, hsa-miR-1468-3p, hsa-miR-155-5p, hsa-miR-24-3p, hsa-miR-548o-5p, hsa-miR-1976, hsa-miR-670-5p, hsa-miR-30a-5p, hsa-miR-4771, hsa-miR-7151-3p, hsa-miR-7111-5p, hsa-miR-3184-3p, hsa-miR-548ab, hsa-miR-548ak, hsa-miR-5698, hsa-miR-495-5p, hsa-miR-6758-5p, hsa-miR-1256, hsa-miR-6727-3p, hsa-miR-4723-5p, hsa-miR-3196, hsa-miR-519e-5p, hsa-miR-4428, hsa-miR-377-3p, hsa-miR-33a-3p,
hsa-miR-6845-3p, hsa-miR-4665-5p, hsa-miR-148a-3p, hsa-miR-4666a-5p, hsa-miR-548x-5p, hsa-let-7a-5p, hsa-miR-5692c, hsa-miR-466, hsa-miR-4477a, hsa-miR-6757-3p, hsa-miR-1275, hsa-miR-516a-3p, hsa-miR-432-3p, hsa-miR-32-3p, hsa-miR-137-3p, hsa-miR-223-5p, hsa-miR-6748-3p, hsa-miR-6129, hsa-miR-9-3p, hsa-miR-1227-3p, hsa-miR-766-3p, hsa-miR-548y, hsa-miR-4680-3p, hsa-miR-548bb-5p, hsa-miR-324-3p,
hsa-miR-34a-5p, hsa-miR-450b-5p, hsa-miR-548az-5p, hsa-miR-548aq-5p, hsa-miR-642a-5p, hsa-miR-3180-3p, hsa-miR-365b-5p, hsa-miR-548g-5p, hsa-miR-10a-5p, hsa-miR-154-5p, hsa-miR-186-5p, hsa-miR-4472, hsa-miR-3613-3p, hsa-miR-1296-3p, hsa-miR-3662, hsa-miR-10a-3p
